Papillary fibroblast, Breast
Mus musculus, CellMarker 2.0

Papers: CD49f high Defines a Distinct Skin Mesenchymal Stem Cell Population Capable of Hair Follicle Epithelial Cell Maintenance. The Journal of investigative dermatology 2019 (PMID 31494092)
Tissue: Breast
Condition: normal

Marker genes (2):
- Crabp1 (cellular retinoic acid binding protein I): experiment (PMID 31494092)
- Dpp4 (dipeptidylpeptidase 4): experiment (PMID 31494092)
